# fusion of sperm to egg plasma membrane involved in double fertilization forming a zygote and endosperm

Organism: Arabidopsis thaliana
Source: Gene Ontology annotations
Aspect: biological process
Evidence codes: IGI genetic interaction; IMP mutant phenotype

The binding and fusion of a sperm, with the plasma membrane of the oocyte as part of the process of double fertilization forming a zygote and endosperm.

Genes annotated directly (4):
- AT1G09157 (transmembrane protein, putative (DUF679)): involved in, IGI with DAU2 PMID:36322734
- DAU2 (transmembrane protein, putative (DUF679)): involved in, IGI with AT1G09157 PMID:36322734
- GEX2 (gamete expressed 2): acts upstream of or within, IMP PMID:24388850
- HAP2 (hapless 2): involved in, IMP PMID:21209845

Further genes annotated to more specific terms (2):
ANK6, AT3G02360

Identifier: GO:0061936
Parent terms: is a cellular process involved in reproduction in multicellular organism; part of double fertilization forming a zygote and endosperm
Child terms with annotated genes: male-female gamete recognition during double fertilization forming a zygote and endosperm (2)
